Gene set: positive regulation of axon regeneration (GO:0048680)
Species: Caenorhabditis elegans
Database: WormEnrichr library Coexpression Predicted GO Biological Process 2018
Set type: genes predicted for the term from their co-expression with genes already linked to it

Genes (174):
dys-1, blmp-1, aex-3, myo-3, lgc-39, kin-29, lin-18, tub-2, dgk-1, ccb-1, B0198.3, unc-44, lin-59, sad-1, ace-2, dyn-1, dlk-1, egl-8, daf-5, jph-1, unc-16, apl-1, jac-1, dep-1, ceh-18,
unc-64, lin-2, mca-3, tat-2, exc-7, gbb-1, unc-9, pat-12, mgl-2, pat-2, rfip-1, mbl-1, gsa-1, fut-8, kin-1, gar-3, unc-41, unc-13, nep-2, tni-4, zfh-2, tom-1, dop-5, abts-3, sem-4,
unc-70, let-2, nhr-3, sup-37, olrn-1, cca-1, plc-1, mlk-1, acy-3, lin-14, clip-1, F43B10.1, unc-15, cpna-5, pry-1, syd-1, unc-96, cccp-1, egl-13, bar-1, tag-343, snf-11, gpb-1, unc-14, tax-6,
ras-1, unc-10, nlg-1, unc-43, mrp-1, madf-9, hlh-30, let-756, ncr-1, ptl-1, bug-1, acy-1, nhl-1, unc-53, let-805, vab-19, che-3, unc-49, kcc-2, gid-2, unc-18, vhp-1, catp-1, atgp-1, egl-10,
dyc-1, cfi-1, kin-36, trak-1, exc-5, F21D12.3, pde-6, ccch-1, plx-2, unc-7, deb-1, unc-52, rpm-1, vab-10, gap-1, sma-5, mig-6, nkb-3, unc-36, feh-1, ptp-3, pdfr-1, gpcp-1, rig-6, set-30,
unc-2, nkb-1, camt-1, qui-1, egl-19, zoo-1, ZC190.4, unc-104, sma-9, twk-8, mca-2, hif-1, unc-83, unc-80, unc-68, ist-1, unc-73, rbc-1, saeg-1, egl-2, kin-2, syg-1, egl-44, svh-5, egl-15,
cpna-1, slo-2, unc-82, uig-1, slo-1, soc-2, hda-4, tmc-1, par-1, tpa-1, vha-5, fbl-1, unc-103, F54D1.6, unc-79, cst-2, eps-8, shn-1, cdk-14, pde-4, hlb-1, frm-3, ckr-2, aat-5
